Gene set: 'de novo' posttranslational protein folding (GO:0051084)
Species: Caenorhabditis elegans
Database: WormEnrichr library GO Biological Process 2018
Set type: genes annotated to a Gene Ontology biological process

Genes (9):
- dnj-13 (DnaJ homolog subfamily B member 13)
- F11F1.1 (DUF148 domain-containing protein;SXP/RAL-2 family protein Ani s 5-like cation-binding domain-containing protein)
- hsp-1 (Heat shock protein hsp-1)
- hsp-3 (Heat shock 70 kDa protein C)
- hsp-4 (Endoplasmic reticulum chaperone BiP homolog;Heat shock 70 kDa protein D)
- hsp-6 (Heat shock protein hsp-6)
- hsp-70 (Heat shock protein 70)
- stc-1 (Heat shock 70 kDa protein 13)
- Y22D7AL.10 (10 kDa heat shock protein, mitochondrial)
